Organism: Homo sapiens
Source: CellMarker 2.0
Tissue: Central nervous system
Condition: normal

Marker genes (1):
- CD68 (CD68 molecule): experiment (PMID 31405387)

Cell type: Microglial cell, Central nervous system
Cell Ontology: CL:0000129
Papers: The landscape of myeloid and astrocyte phenotypes in acute multiple sclerosis lesions. Acta neuropathologica communications 2019 (PMID 31405387)
